# orofacial cleft

Organism: Rattus norvegicus
Source: Alliance of Genome Resources disease annotations
Evidence codes: IEA electronic annotation

A physical disorder that is characterized by cleft lip and/or cleft palate that result in feeding, speech and hearing problems caused by failures during development.

Associated genes (13):
- Cdh1 (cadherin 1): implicated via orthology, IEA based on CDH1 (Hsa)
- Specc1l (sperm antigen with calponin homology and coiled-coil domains 1-like): implicated via orthology, IEA based on specc1lb (Dre)
- Crispld2 (cysteine-rich secretory protein LCCL domain containing 2): implicated via orthology, IEA based on crispld2 (Dre)
- Phyh (phytanoyl-CoA 2-hydroxylase): implicated via orthology, IEA based on PHYH (Hsa)
- Gstm1 (glutathione S-transferase mu 1): implicated via orthology, IEA based on GSTM1 (Hsa)
- Myh9 (myosin, heavy chain 9): implicated via orthology, IEA based on MYH9 (Hsa)
- Gstt1 (glutathione S-transferase theta 1): implicated via orthology, IEA based on GSTT1 (Hsa)
- Gstm2 (glutathione S-transferase mu 2): implicated via orthology, IEA based on GSTM1 (Hsa)
- Loxhd1 (lipoxygenase homology PLAT domains 1): implicated via orthology, IEA based on LOXHD1 (Hsa)
- Axin2 (axin 2): implicated via orthology, IEA based on AXIN2 (Hsa)
- Tfap2a (transcription factor AP-2 alpha): implicated via orthology, IEA based on Tfap2a (Mmu)
- Acss2 (acyl-CoA synthetase short-chain family member 2): implicated via orthology, IEA based on ACSS2 (Hsa)
- Meis2 (Meis homeobox 2): implicated via orthology, IEA based on MEIS2 (Hsa)

Further genes annotated to more specific terms (55):
- Acvr1 (activin A receptor type 1)
- Alx1 (ALX homeobox 1)
- Amotl1 (angiomotin-like 1)
- Arhgap29 (Rho GTPase activating protein 29)
- B3glct (beta 3-glucosyltransferase)
- Bmp4 (bone morphogenetic protein 4)
- Capzb (capping actin protein of muscle Z-line subunit beta)
- Cdc42 (cell division cycle 42)
- Chuk (component of inhibitor of nuclear factor kappa B kinase complex)
- Col11a2 (collagen type XI alpha 2 chain)
- Col2a1 (collagen type II alpha 1 chain)
- Colec10 (collectin subfamily member 10)
- Ctnnd1 (catenin delta 1)
- Dlx4 (distal-less homeobox 4)
- Fgf1 (fibroblast growth factor 1)
- Fgfr1 (Fibroblast growth factor receptor 1)
- Flnb (filamin B)
- Foxe1 (forkhead box E1)
- Gdf6 (growth differentiation factor 6)
- Golgb1 (golgin B1)
- Grhl3 (grainyhead-like transcription factor 3)
- Hoxa2 (homeobox A2)
- Irf6 (interferon regulatory factor 6)
- Kdm1a (lysine demethylase 1A)
- Kif7 (kinesin family member 7)
- Lrrc32 (leucine rich repeat containing 32)
- Mapre2 (microtubule-associated protein, RP/EB family, member 2)
- Mid1 (midline 1)
- Msx1 (msh homeobox 1)
- Mthfd1 (methylenetetrahydrofolate dehydrogenase, cyclohydrolase and formyltetrahydrofolate synthetase 1)
- Mthfr (methylenetetrahydrofolate reductase)
- Nectin1 (nectin cell adhesion molecule 1)
- Nedd4l (NEDD4 like E3 ubiquitin protein ligase)
- Nog (noggin)
- Piezo2 (piezo-type mechanosensitive ion channel component 2)
- Pomt1 (protein-O-mannosyltransferase 1)
- Prmt1 (protein arginine methyltransferase 1)
- Prmt1l1 (protein arginine methyltransferase 1 like 1)
- Ripk4 (receptor-interacting serine-threonine kinase 4)
- Ror2 (receptor tyrosine kinase-like orphan receptor 2)
- Satb2 (SATB homeobox 2)
- Sdc2 (syndecan 2)
- Six2 (SIX homeobox 2)
- Slc19a1 (solute carrier family 19 member 1)
- Stac3 (SH3 and cysteine rich domain 3)
- Sumo1 (small ubiquitin-like modifier 1)
- Tbx22 (T-box transcription factor 22)
- Tgfbr2 (transforming growth factor, beta receptor 2)
- Tox3 (TOX high mobility group box family member 3)
- Tp63 (tumor protein p63)
- Trim67 (tripartite motif-containing 67)
- Trim9 (tripartite motif-containing 9)
- Tubb5 (tubulin, beta 5 class I)
- Ufd1 (ubiquitin recognition factor in ER associated degradation 1)
- Yap1 (Yes1 associated transcriptional regulator)

Identifier: DOID:0050567
Synonyms: CLEFT LIP/PALATE; cleft lip or cleft palate; nonsyndromic cleft lip/palate; nonsyndromic orofacial cleft; OFC; orofacial clefting
Parent terms: is a physical disorder; is a syndrome; is a Jaw Abnormalities; is a Mouth Abnormalities; is a lip disease
Child terms with annotated genes: craniofaciocardiohepatic syndrome (1); orofacial cleft 5 (1); orofacial cleft 7 (1); orofacial cleft 8 (1); orofacial cleft 10 (1); orofacial cleft 11 (1); orofacial cleft 15 (1); orofacial cleft 6 (1); oblique facial clefting 1 (1); cleft palate (45); cleft lip (26)
